# PMC5819928 F1

Organism: Homo sapiens
Source: Enrichr library PFOCR Pathways 2023
Set type: genes read from a pathway figure of a published paper
Resource: https://pfocr.wikipathways.org/

Genes (11):
- CDH1 (cadherin 1)
- CDH2 (cadherin 2)
- IDS (iduronate 2-sulfatase)
- SMAD2 (SMAD family member 2)
- SMAD3 (SMAD family member 3)
- SMAD4 (SMAD family member 4)
- TWIST1 (twist family bHLH transcription factor 1)
- TWIST2 (twist family bHLH transcription factor 2)
- VTN (vitronectin)
- ZEB1 (zinc finger E-box binding homeobox 1)
- ZEB2 (zinc finger E-box binding homeobox 2)

Study: PMC5819928
